Pluripotency cell, Cortex
Homo sapiens, CellMarker 2.0

Papers: Convergent genomic and pharmacological evidence of PI3K/GSK3 signaling alterations in neurons from schizophrenia patients. Neuropsychopharmacology : official publication of the American College of 2020 (PMID 33288841)
Tissue: Cortex
Condition: normal

Marker genes (2):
- POU5F1 (POU class 5 homeobox 1): reported as OCT4; experiment (PMID 33288841)
- SSEA4: experiment (PMID 33288841)
